Disease: hyperhomocysteinemia
Species: Rattus norvegicus
Database: Rat Genome Database disease ontology annotations
Description: An amino acid metabolic disorder that involves an abnormally large level of homocysteine in the blood.
Identifier: DOID:9279
Synonyms: homocysteinemia; homocysteine, total plasma, elevated; hyperhomocysteinaemia; hyperhomocysteinemias
Parent terms: is a Vitamin B Deficiency; is a Malabsorption Syndromes; is a amino acid metabolic disorder
Child terms with annotated genes: cystathioninuria (1); homocystinuria (20)
Evidence codes: IDA direct assay; IEP expression pattern; IMP mutant phenotype; ISO sequence orthology; ISS sequence or structural similarity

Genes annotated directly (40):
- F8 (coagulation factor VIII): IDA PMID:16046705
- Cxcl6 (C-X-C motif chemokine ligand 6): ISO PMID:11950713
- Il1b (interleukin 1 beta): ISO PMID:22647887
- F10 (coagulation factor X): treatment, IDA PMID:16046705
- Pon1 (paraoxonase 1): ISO from CTD PMID:17292331
- Nppb (natriuretic peptide B): IEP PMID:17303690
- Gnmt (glycine N-methyltransferase): ISO from CTD PMID:16317120
- Bche (butyrylcholinesterase): IDA PMID:16442260
- Timp1 (TIMP metallopeptidase inhibitor 1): treatment, ISO PMID:24739303
- Grin2a (glutamate ionotropic receptor NMDA type subunit 2A): treatment, IDA PMID:25457025
- F2 (coagulation factor II, thrombin): treatment, IDA PMID:16046705
- Cxcl3 (C-X-C motif chemokine ligand 3): ISO PMID:11950713
- Atp1a1 (ATPase Na+/K+ transporting subunit alpha 1): IEP PMID:23467881
- Grin2b (glutamate ionotropic receptor NMDA type subunit 2B): treatment, IDA PMID:25457025
- Icam1 (intercellular adhesion molecule 1): IEP PMID:20871618
- Ece1 (endothelin converting enzyme 1): IMP PMID:19371338
- Ednra (endothelin receptor type A): IEP PMID:19371338
- Apoe (apolipoprotein E): treatment, IEP PMID:22762542
- F12 (coagulation factor XII): treatment, IDA PMID:16046705
- Agt (angiotensinogen): ISO from CTD PMID:24386282
- Pycard (PYD and CARD domain containing): ISO from CTD PMID:22647887
- Ccl2 (C-C motif chemokine ligand 2): IEP PMID:17977907
- Mthfr (methylenetetrahydrofolate reductase): ISO from CTD PMID:10459572; ISO PMID:10679944 | treatment, ISO PMID:12471611
- Sod2 (superoxide dismutase 2): treatment, IEP PMID:24563435
- Cxcl1 (C-X-C motif chemokine ligand 1): ISO PMID:11950713
- Tnf (tumor necrosis factor): ISO from CTD PMID:12615666
- G6pd (glucose-6-phosphate dehydrogenase): IEP PMID:21717134
- Mtr (5-methyltetrahydrofolate-homocysteine methyltransferase): ISO PMID:12068375
- Slc46a1 (solute carrier family 46 member 1): ISO from CTD PMID:19204075
- Ahcy (adenosylhomocysteinase): IDA PMID:12208805
- Casp1 (caspase 1): ISO from CTD PMID:22647887
- Des (desmin): ISO from CTD PMID:20116427
- Gria1 (glutamate ionotropic receptor AMPA type subunit 1): treatment, IDA PMID:25457025
- Atp1a2 (ATPase Na+/K+ transporting subunit alpha 2): IEP PMID:23467881
- Mmp9 (matrix metallopeptidase 9): treatment, ISO PMID:24739303
- Dyrk1a (dual specificity tyrosine phosphorylation regulated kinase 1A): IEP PMID:19906449
- Gpx1 (glutathione peroxidase 1): treatment, IEP PMID:24563435
- Ngf (nerve growth factor): IEP PMID:21044172
- Mtrr (5-methyltetrahydrofolate-homocysteine methyltransferase reductase): ISO from CTD PMID:16575899
- Cbs (cystathionine beta synthase): IEP PMID:16636197; ISO from CTD PMID:17292331; ISS from MouseDO | susceptibility, ISO PMID:10704624

Further genes annotated to more specific terms (17):
Fbn1, Tsen54, Snrnp200, Prdx1, Krtap10-1, Abcd4, Per3, Thap11, Mmadhc, Tbce, Gfap, Cth, Hcfc1, Polg, Lmbrd1, Pkhd1, Mmachc
